postsynaptic recycling endosome membrane
Rattus norvegicus, Gene Ontology annotations

The lipid bilayer surrounding a postsynaptic recycling endosome.

Identifier: GO:0098944
Parent terms: is a postsynaptic endosome membrane; part of postsynaptic recycling endosome
Aspect: cellular component
Evidence codes: IDA direct assay; IEA electronic annotation; IEP expression pattern; IMP mutant phenotype; ISO sequence orthology; ISS sequence or structural similarity

Genes annotated directly (10):
- Tfrc (transferrin receptor): is active in, IDA (part of glutamatergic synapse; part of hippocampal formation) PMID:17145503
- Zdhhc2 (zDHHC palmitoyltransferase 2): located in, ISS; IEA; ISO
- Rab11fip3 (RAB11 family interacting protein 3): is active in, IEA; ISO
- Akap5 (A-kinase anchoring protein 5): located in, ISS; IEA; ISO
- Nme4 (NME/NM23 nucleoside diphosphate kinase 4): is active in, ISO
- Abhd17a (abhydrolase domain containing 17A, depalmitoylase): is active in, IDA (part of hippocampal formation) PMID:27307232; IMP (part of hippocampal formation) PMID:27307232
- Myo5b (myosin Vb): is active in, IDA (part of Schaffer collateral - CA1 synapse) PMID:18984164; IDA (part of glutamatergic synapse; part of hippocampal formation) PMID:18984164; IMP (part of Schaffer collateral - CA1 synapse) PMID:18984164; IMP (part of glutamatergic synapse; part of hippocampal formation) PMID:18984164
- Abhd17b (abhydrolase domain containing 17B, depalmitoylase): is active in, IDA (part of glutamatergic synapse; part of hippocampal formation) PMID:27307232; IMP (part of glutamatergic synapse; part of hippocampal formation) PMID:27307232
- Stx12 (syntaxin 12): is active in, IDA (part of glutamatergic synapse; part of hippocampal formation) PMID:17145503
- Tmub1 (transmembrane and ubiquitin-like domain containing 1): is active in, IDA PMID:18665261; IEP PMID:18665261
